Gene list: VAV3-AS1
Species: Homo sapiens
Database: Enrichr library lncHUB lncRNA Co-Expression
Set type: genes whose expression correlates most with the named gene across public RNA-seq samples
Resource: https://amp.pharm.mssm.edu/lnchub/

Genes (100):
- KBTBD8 (kelch repeat and BTB domain containing 8)
- IRF8 (interferon regulatory factor 8)
- RILPL2 (Rab interacting lysosomal protein like 2)
- MAP4K1 (mitogen-activated protein kinase kinase kinase kinase 1)
- CORO1A (coronin 1A)
- FCRL3 (Fc receptor like 3)
- RHOH (ras homolog family member H)
- ST6GAL2 (ST6 beta-galactoside alpha-2,6-sialyltransferase 2)
- LIPG (lipase G, endothelial type)
- HLA-DOB (major histocompatibility complex, class II, DO beta)
- VAMP1 (vesicle associated membrane protein 1)
- INPP5J (inositol polyphosphate-5-phosphatase J)
- GCSAM (germinal center associated signaling and motility)
- ARHGAP25 (Rho GTPase activating protein 25)
- CD79B (CD79b molecule)
- GRAPL (GRB2 related adaptor protein like)
- CLEC17A (C-type lectin domain containing 17A)
- SLAMF6 (SLAM family member 6)
- ELL3 (elongation factor for RNA polymerase II 3)
- TSHR (thyroid stimulating hormone receptor)
- BLNK (B cell linker)
- SLC4A5 (solute carrier family 4 member 5)
- KCNAB1 (potassium voltage-gated channel subfamily A regulatory beta subunit 1)
- BATF (basic leucine zipper ATF-like transcription factor)
- LTA (lymphotoxin alpha)
- FRMD3 (FERM domain containing 3)
- TMEM215 (transmembrane protein 215)
- HVCN1 (hydrogen voltage gated channel 1)
- FCMR (Fc mu receptor)
- MFNG (MFNG O-fucosylpeptide 3-beta-N-acetylglucosaminyltransferase)
- PTPRCAP (protein tyrosine phosphatase receptor type C associated protein)
- CD22 (CD22 molecule)
- KLHL6 (kelch like family member 6)
- MEF2B (myocyte enhancer factor 2B)
- ZC3H12D (zinc finger CCCH-type containing 12D)
- CD27 (CD27 molecule)
- SASH3 (SAM and SH3 domain containing 3)
- TNFRSF13C (TNF receptor superfamily member 13C)
- CD52 (CD52 molecule)
- PDE8B (phosphodiesterase 8B)
- BLK (BLK proto-oncogene, Src family tyrosine kinase)
- PBX3 (PBX homeobox 3)
- PAX5 (paired box 5)
- WDR41 (WD repeat domain 41)
- CD19 (CD19 molecule)
- PARP15 (poly(ADP-ribose) polymerase family member 15)
- EBI3 (Epstein-Barr virus induced 3)
- CARMIL2 (capping protein regulator and myosin 1 linker 2)
- LY9 (lymphocyte antigen 9)
- TMEM243 (transmembrane protein 243)
- WAS (WASP actin nucleation promoting factor)
- TBC1D10C (TBC1 domain family member 10C)
- TLR9 (toll like receptor 9)
- NCF1 (neutrophil cytosolic factor 1)
- NKX2-1 (NK2 homeobox 1)
- P2RX5 (purinergic receptor P2X 5)
- GPR18 (G protein-coupled receptor 18)
- SERGEF (secretion regulating guanine nucleotide exchange factor)
- LIMD2 (LIM domain containing 2)
- BORCS8-MEF2B (BORCS8-MEF2B readthrough)
- WDFY4 (WDFY family member 4)
- POU2F2 (POU class 2 homeobox 2)
- VAV1 (vav guanine nucleotide exchange factor 1)
- FERMT3 (FERM domain containing kindlin 3)
- CD180 (CD180 molecule)
- FCRL2 (Fc receptor like 2)
- SP140 (SP140 nuclear body protein)
- SHISAL2A (shisa like 2A)
- TLR10 (toll like receptor 10)
- SLC25A45 (solute carrier family 25 member 45)
- NFKBID (NFKB inhibitor delta)
- DTX1 (deltex E3 ubiquitin ligase 1)
- RCSD1 (RCSD domain containing 1)
- TNFRSF13B (TNF receptor superfamily member 13B)
- CD83 (CD83 molecule)
- CC2D2B (coiled-coil and C2 domain containing 2B)
- DOK3 (docking protein 3)
- AICDA (activation induced cytidine deaminase)
- MS4A1 (membrane spanning 4-domains A1)
- IL16 (interleukin 16)
- CD37 (CD37 molecule)
- PTPN6 (protein tyrosine phosphatase non-receptor type 6)
- TG (thyroglobulin)
- HHEX (hematopoietically expressed homeobox)
- BTK (Bruton tyrosine kinase)
- CNR2 (cannabinoid receptor 2)
- POU2AF1 (POU class 2 homeobox associating factor 1)
- FCRL1 (Fc receptor like 1)
- SLC25A29 (solute carrier family 25 member 29)
- CD79A (CD79a molecule)
- IL21R (interleukin 21 receptor)
- IRAG2 (inositol 1,4,5-triphosphate receptor associated 2)
- LYL1 (LYL1 basic helix-loop-helix family member)
- CLECL1 (C-type lectin like 1)
- VPREB3 (V-set pre-B cell surrogate light chain 3)
- NIBAN3 (niban apoptosis regulator 3)
- ICAM3 (intercellular adhesion molecule 3)
- FCRL5 (Fc receptor like 5)
- CD48 (CD48 molecule)
- CD72 (CD72 molecule)
